Organism: Homo sapiens
Source: MSigDB 2026.2.Hs, BioCarta pathways

Members (22):
- CD247 (CD247 molecule)
- CD28 (CD28 molecule)
- CD3D (CD3 delta subunit of T-cell receptor complex)
- CD3E (CD3 epsilon subunit of T-cell receptor complex)
- CD3G (CD3 gamma subunit of T-cell receptor complex)
- CD80 (CD80 molecule)
- CD86 (CD86 molecule)
- CTLA4 (cytotoxic T-lymphocyte associated protein 4)
- GRB2 (growth factor receptor bound protein 2)
- HLA-DRA (major histocompatibility complex, class II, DR alpha)
- HLA-DRB1 (major histocompatibility complex, class II, DR beta 1)
- HLA-DRB3 (major histocompatibility complex, class II, DR beta 3)
- HLA-DRB4 (major histocompatibility complex, class II, DR beta 4)
- HLA-DRB5 (major histocompatibility complex, class II, DR beta 5)
- ICOS (inducible T cell costimulator)
- ICOSLG (inducible T cell costimulator ligand)
- IL2 (interleukin 2)
- ITK (IL2 inducible T cell kinase)
- LCK (LCK proto-oncogene, Src family tyrosine kinase)
- PIK3CA (phosphatidylinositol-4,5-bisphosphate 3-kinase catalytic subunit alpha)
- PIK3R1 (phosphoinositide-3-kinase regulatory subunit 1)
- PTPN11 (protein tyrosine phosphatase non-receptor type 11)

Set: BIOCARTA_CTLA4_PATHWAY
The Co-Stimulatory Signal During T-cell Activation. For a T cell to be activated by a specific antigen, the T cell receptor must recognize complexes of MHCI with the antigen on the surface of an antigen-presenting cell. T cells and the T cell receptor complex do not respond to antigen in solution, but even for the specific antigen they only respond to antigen-MHC-1 complexes on the cell surface. This interaction is necessary for T cell activation, but it is not sufficient. T cell activation also requires a co-stimulatory signal involving interaction of CD28 on the T cell with CD80 or CD86 (B7 family genes) on the antigen-presenting cell. CD28 activates a signal transduction pathway acting through PI-3K, Lck and Grb-2/ITK to provide its co-stimulatory signal for T cell activation. Another means to control T cell activation is by expressing factors that down-regulate T cell activation. Signaling by activated T cell receptors induces expression of CTLA-4, a receptor that opposes T cell activation. CTLA-4 has a higher affinity than CD28 for B7 proteins, terminating T cell activation. ICOS is a protein related to CD28 that is only expressed on activated T cells, and that provides another important co-stimulatory signal. The requirement for co-stimulatory signals provides additional control mechanisms that prevent inappropriate and hazardous T cell activation.
